Organism: Homo sapiens
Source: Harmonizome dataset TargetScan Predicted Nonconserved microRNA Targets
Set type: microRNA
Association: target gene-microRNA associations predicted using nonconserved miRNA seed sequences
Measurement: association by computational motif search

Genes (795):
RPIA, COL5A3, DOCK5, TTC7B, PJA2, IQGAP1, ABCF1, PRXL2B, LAMTOR4, RAB5A, STAC2, ERG, BRK1, CLDND1, NFX1, TNC, FAM86B1, MXD3, MUC5B, GPR156, LMF2, CNTNAP5, LOC100132146, NAP1L3, OR10W1,
MRTO4, LIMS3, SPINK4, OSBP2, SLC45A2, MPZL2, JMJD8, DCAF12L1, NRAP, RNF20, EEF2KMT, TTL, NPC1L1, ROMO1, ZNF594, TM2D3, IRF5, KLF15, DAP, TTLL6, TAOK2, ARL2BP, ACCSL, TCEA3, TIMM8A,
GIN1, FAM86C1P, LIMS4, MLKL, ZNF548, PRKAR2A, SLC38A12, RPL28, GRK5, FCF1, ZNF18, SPSB1, ZNF551, PCDHGA10, PCDHGB4, PCDHGB5, PPP3R2, ROR1, ERMAP, IRF2, GLYR1, MTCL2, PCDHGB6, CRABP2, PCDHGA5,
ENOSF1, PCDHGA8, PCDHGA2, PCDHGA3, PCDHGA1, PCDHGA6, PCDHGA7, PCDHGB2, PPIL2, PCDHGB7, AHNAK, FFAR2, CLEC4G, ERCC2, PCDHGB1, HRH1, KRT5, ZNF132, PCDHGA4, ACRBP, TPD52L1, C11orf86, VAMP1, USP42, PCDHGA9,
ZNF20, ADRA1A, AMACR, NOL9, SND1, SNX19, MAF1, ACSS2, PCDHGA12, PCDHGA11, MARVELD3, CDKAL1, NMNAT2, ADGRG3, HLA-G, DHX34, BHMT2, BABAM1, PCDHGC4, RBPMS, CHMP7, CHRNB2, AAGAB, PARN, PCDHGB3,
ILDR1, ZNF672, PCDHGC3, PAX7, BMP8B, PCDHGC5, APLN, UBA1, NCOR1, HOXA7, ADORA1, MEN1, EDF1, ZNF155, TMC7, FAM110B, KRT78, GPAT2, HDAC6, SELENOS, PBXIP1, HES6, PKLR, RPP38-DT, FUT1,
APRT, LCP1, TRIL, NOL3, MID1, MIR9-1HG, ANPEP, TIPE2, GRM2, TEX44, MICB, DCANP1, SLC29A2, CLDN18, EDAR, WDR7, HSPB6, SLC2A8, VMA12, FBH1, ARHGEF39, STPG1, P2RX5, TRAIP, LENEP,
C10orf71, ZNF418, GIPC3, LTK, ZSCAN18, UBAP1, SLC18A3, SLC4A1, AEBP1, L1CAM, UPF2, PSMC3IP, CRYBG1, TREM2, CPTP, ANKRD24, VWA2, ABR, SNED1, TNFSF8, TMEM43, DIDO1, PCLAF, LSM2, CSF1,
PNPLA5, PAX8, SCUBE1, GDF6, LTA, GSK3A, NME3, EXOSC2, EEFSEC, TNFSF14, L3MBTL2, SAMD11, SLC8A2, CD80, HDGF, TARBP2, XXYLT1, TRAPPC9, RBM20, FAM221B, TMPRSS3, BOD1L1, TRIM62, CATSPERG, HDAC11,
SYN2, G6PD, RCVRN, ARVCF, PRAF2, MARVELD1, SDC3, DCDC1, PAGR1, CAPN5, SHB, RAVER1, COXFA4L2, ACACA, TMCC3, B3GALT4, APBB2, PYCR1, GNB5, ACTMAP, LOXL2, PKIG, HNRNPUL1, ETV3, FGF1,
EPB41L2, CAMKK2, SEPSECS, PKM, SYNGR1, WHAMM, PPIF, CIMAP1D, ZBTB7C, PFDN1, KMT2B, PIF1, YWHAH-AS1, GDAP1L1, PRODH, SLC2A6, KLHL21, KRTAP10-2, CDC25B, POFUT1, CD180, POU2F3, ATF3, GFAP, MAP6D1,
G6PC1, LILRB4, TLX1, WDR18, PARP3, GLB1L2, ARAP3, ZNF136, TGFA, CBX2, PGK1, PRR9, MYT1, KRTAP10-9, PUDP, ADAMTS2, SMYD4, SLC46A1, ARHGAP20, GTF3C5, HOXC9, CABLES1, GGACT, TCF7L1, DNAI1,
ALOXE3, USP39, VDR, GTF3C3, ANKRD34A, AXIN1, ZC3HAV1, DUSP9, TGFBR3, RBM10, JADE1, RPS6KA1, ARHGAP6, LRRC46, MS4A10, MAU2, GRB2, RCN3, TRAF1, HMGCS2, GPA33, SLC32A1, CDK19, MPRIP, SPR,
PRSS8, PTPRCAP, ST6GALNAC2, VPS4A, POLR1A, ALX3, PPP1R13B, TM2D2, ITSN1, ATP8B1, ZNF345, DRC7, NRL, OVOL1, DBF4B, DES, GREB1, PTPN9, C22orf23, UTP11, PRSS38, NID1, IL1R1, PRKACA, SLC34A1,
AGPAT2, SELL, COL6A2, TJAP1, GAMT, CSF3R, CCDC85C, SLC9B2, TPSD1, KAZN, ARID3B, FOXRED2, ARHGAP42, AKT1S1, NAA60, PRCC, PPP2R5B, TRIP13, LMF1, PLEKHB1, SACK1G, SEMA7A, PARVG, TMEM92, ZNF74,
RING1, PDE4B, CAND2, AIPL1, C11orf21, AAMP, MYH11, BRAT1, NECAB3, KCNE4, AKAP13, PSME3IP1, NUDT16L1, ACVRL1, WHRN, ALX4, ADCYAP1R1, TOR1A, RAB35, RMND5B, NUBP2, FAM194C, MOBP, STRA6, WBP4,
CTCF, TMEM86B, COL2A1, PPIE, APPL2, OLFML2A, PROM2, ALDH3B1, CMTM4, DHRS11, CTNS, VSTM4, ZNF319, PMM2, AMMECR1L, WDR86, ZFR2, TMEM255A, YDJC, SLC28A1, PTPN7, ZNF821, SLC24A4, PRAM1, LY6E,
KIF1A, NCAPH2, TRIM28, PLCD3, ANKS1B, PACS1, ARL6IP4, KLK7, MLST8, IFITM10, ZNF578, PLXNB3, BTRC, PTGER1, CYP26B1, POLR2A, FBXO45, CLDN3, CLIP3, FAIM2, JADE2, BCAN, PCYT2, CCDC13, CHRNE,
HDAC5, SBF2, CDH5, MOSPD3, UBASH3A, ALPK3, CAPN6, SYNDIG1L, ARHGEF40, CYB5R3, PUF60, RBBP8NL, TENT5A, PTP4A3, HAND1, GATAD2B, KDELR2, KCMF1, ALDH3A1, ACVR1B, UPK2, FBXO48, MICOS10-NBL1, FAM170B, SEC14L5,
PDGFRB, COL1A1, ZNF626, TMEM52, MADD, TRMT61A, TMEM234, KCNJ13, PCDHB11, LRRC4B, C19orf25, TOMM34, COMT, MED24, TRPM3, CALML6, MFAP1, PNKD, KRT71, RBL1, PAFAH2, CABIN1, SLC1A3, RTL8A, SUSD4,
TRPC7, RTEL1, TRPV3, SLC7A1, NBL1, SMIM5, PER1, PGAP3, KCNIP1, ZC3H7B, ABHD14B, COX10, SGO1, HIRA, TRAF6, MYOZ3, HAS3, WDR91, CELF4, SLC29A4, EIF2S3, LCA5, FUS, REX1BD, TLN1,
ACE, PDK2, AGTR2, CRTC1, ATP2A3, BBC3, PTTG1IP, SRD5A1, BEGAIN, MYO1C, DPY19L2, HMGXB4, CAPN15, TBC1D5, SLC6A9, EGFR, WFIKKN2, PCGF3, CDR2L, GINS2, IL17RE, TRPV6, NAT16, NDUFA6, TNFAIP1,
PXN, TMEM178B, IGDCC4, IPPK, NR2C2, ZNF253, SGSH, MDGA1, CRCT1, LYNX1, CDCP1, FGF19, AGRN, NAP1L4, MAB21L3, WDTC1, PSAPL1, DNMT3A, LRAT, ABLIM2, C1QL1, SLC17A9, ARHGAP1, TLE5, GPR37L1,
SAMD10, CD7, CASKIN2, OTOF, STAT3, DRC4, CLDN19, E2F4, CRHR1, WNT7B, UBALD1, TXN2, CARINH, HLA-DRA, TRIM58, MIEF2, SLC38A3, ITGB4, SLC12A4, SLCO2B1, DNAJC11, ALS2CL, REXO1, ZNRF3, TIMM22,
GLIS2, ATP6V0D2, BRF1, PRX, SPOCK2, LRCH1, REEP2, VAX1, DDX10, TMEM74B, NCCRP1, AMPD2, ENGASE, TYK2, MAP2K7, PPP4R1, AK2, MYL12A, MRM1, TMPRSS13, SFXN5, STK38, ENG, STKLD1, SDHAF2,
SPPL2B, MIDN, KCTD9, ELFN1, ISX, NKIRAS2, VTCN1, ZFP14, SCG5, HLA-E, ZNF180, SCN5A, TAL1, CBLN3, VSIR, EGLN1, MFAP4, CD164L2, ASB14, PLEKHH1, GFI1, PLD6, DIPK1B, SCD5, CASP14,
GPKOW, UQCR11, TFE3, BRSK2, GPSM3, TMEM178A, YKT6, FTO, SHROOM4, SLCO3A1, CERS1, TUBGCP4, AAK1, ZMIZ1, NDRG4, SHANK3, PLA2G2F, PIANP, EFNB3, NMT1, RAD23A, SEC61A1, WASHC4, SYPL2, MECP2,
P2RY2, MGRN1, CD6, CILK1, KXD1, SLC25A37, PALM2AKAP2, CBX7, TNFRSF14, KHNYN, DCAF7, SDC1, RAB6B, TMEM97, CNP, HTRA3, TSPAN14, RUSF1, IGLL1, DAG1, BCL6, RBP1, HLA-DOB, FCER1G, SPNS2,
IL17C, LPL, SLC39A11, MMP25, CPLX3, GPR39, NAPB, SERF2, KIF23, SLA2, RAI1, E2F1, SLC25A11, MRPL57, C10orf67, CDCP2, SLC5A5, TESPA1, ISM2, PKP2, CFAP410, SCN4A, CABP7, LRTOMT, SCN2B,
CAPN13, PKDCC, KDM8, APBA1, ARF1, RIPOR2, PRKACG, BARHL1, PTK6, CES3, SSTR5, OPN5, DNAJB5, RTL4, PAPLN, MXD4, CIAO1, PYGM, TCF23, SEMA4C, KCNIP3, ZNF623, GOLGA3, FMNL1, PHKB,
FKBP5, ITIH4, PPP1R15B, SDK1, FAM216B, SOX9, GRAMD2A, ITIH6, LMX1B, CLEC16A, BSDC1, CNPY4, SPTBN5, HGH1, HEY1, PROSER3, BCL2L13, GATA5, ARFIP2, USP50, CECR2, CACNA1B, IFFO2, TSPYL1, PSMD9,
TMEM231, TMEM41A, RGL2, TMEM63A, CLOCK, EPB41, TMEM129, HS1BP3, DPP9, MLX, C11orf68, SPATA46, SON, ALDH3A2, RABL3, PITX1, ARHGAP4, HYAL1, MOG, LIN54

Gene list: hsa-miR-4498
Link: http://www.targetscan.org/cgi-bin/targetscan/vert_70/targetscan.cgi?mirg=hsa-miR-4498
